Highly expressed in Nasal polyp epithelial cell
Rattus norvegicus, miEAA, Cellular miRNAome Highly expressed mature

microRNAs (9):
rno-miR-27a-3p, rno-miR-30a-5p, rno-miR-205, rno-miR-181a-5p, rno-let-7f-5p, rno-miR-21-5p, rno-miR-92b-3p, rno-let-7c-5p, rno-miR-22-3p
